familial febrile seizures 2
Xenopus tropicalis, Alliance of Genome Resources disease annotations

A familial febrile seizures that has material basis in variation in a region on chromosome 19p13.3.

Identifier: DOID:0111310
Synonyms: familial febrile convulsions 2; FEB2; HCN2-RELATED CONDITION; HCN2 RELATED DISORDER
Parent terms: is a familial febrile seizures
Evidence codes: IEA electronic annotation

Associated genes (1):
- hcn2 (hyperpolarization activated cyclic nucleotide gated potassium channel 2): implicated via orthology, IEA based on HCN2 (Hsa)
